Golgi lumen
Drosophila melanogaster, Gene Ontology annotations

The volume enclosed by the membranes of any cisterna or subcompartment of the Golgi apparatus, including the cis- and trans-Golgi networks.

Identifier: GO:0005796
Synonyms: Golgi apparatus lumen
Parent terms: is a intracellular organelle lumen; part of Golgi apparatus
Aspect: cellular component
Evidence codes: TAS traceable author statement

Genes annotated directly (1):
- N (Notch): located in, TAS
